microRNA set: AGGAUGC
Species: Homo sapiens
Database: miEAA, miRBase Seed family mature

microRNAs (1):
hsa-miR-10524-5p
